# taenidial channel

Organism: Drosophila melanogaster
Source: FlyBase phenotype annotations (phenotypic class, or the anatomical structure affected)

Pore found between taenidial folds of the tracheal cuticle that connects the tracheal luminal space to the apical surface of the tracheal cells (Itakura et al., 2018). Its internal surface is continuous with the cuticulin layer of the tracheal cuticle (Itakura et al., 2018).

Genes whose perturbation gives this phenotype (1):
- tyn (trynity): tyn<1> (late embryonic stage) PMID:30576352

Identifier: FBbt:00048513
Synonyms: TC
Parent terms: is a cuticular pore; part of tracheal section
